Organism: Macaca mulatta
Source: Gene Ontology annotations
Aspect: biological process
Evidence codes: IEA electronic annotation

Genes annotated directly (1):
- NFIB (nuclear factor I B): involved in, IEA

GO term: type II pneumocyte differentiation
The process in which a relatively unspecialized cell acquires specialized features of a type II pneumocyte. A type II pneumocyte is a surfactant secreting cell that contains abundant cytoplasm containing numerous lipid-rich multilamellar bodies.
Identifier: GO:0060510
Synonyms: great alveolar cell differentiation
Parent terms: is a columnar/cuboidal epithelial cell differentiation; is a lung epithelial cell differentiation
